# double-strand break repair via single-strand annealing

Organism: Candida dubliniensis CD36
Source: Gene Ontology annotations
Aspect: biological process
Evidence codes: IEA electronic annotation

Repair of a DSB made between two repeated sequences oriented in the same direction occurs primarily by the single strand annealing pathway. The ends of the break are processed by a 5' to 3' exonuclease, exposing complementary single-strand regions of the direct repeats that can anneal, resulting in a deletion of the unique DNA between the direct repeats.

Genes annotated directly (2):
- RAD1 (ssDNA endodeoxyribonuclease): acts upstream of or within, IEA
- RAD10 (Rad10p): acts upstream of or within, IEA

Further genes annotated to more specific terms (1):
CD36_05790

Identifier: GO:0045002
Parent terms: is a double-strand break repair
Child terms with annotated genes: double-strand break repair via single-strand annealing, removal of nonhomologous ends (1)
